# acids

Organism: Homo sapiens
Source: Harmonizome dataset GeneRIF Biological Term Annotations
Set type: biological term
Association: gene-biological term associations from literature-supported statements describing functions of genes
Measurement: association by literature curation

Genes (794):
ABCA1, ABCB11, ABCC1, ABCC11, ABCC2, ABCC3, ABCC4, ABCD1, ABCD2, ABCD3, ABCG1, ABCG2, ABCG5, ABCG8, ACAD9, ACAN, ACE2, ACOT4, ACOT8, ACSL3, ACSL4, ACSL5, ACTG1, ACTN1, ACVR1,
ACY1, ADA, ADAM17, ADARB1, ADIPOQ, ADIPOR1, ADIPOR2, ADORA1, ADRA1A, ADRA2B, ADRA2C, ADRB2, AFP, AGPS, AGR2, AGRN, AGRP, AGT, AGXT, AICDA, AIFM1, AIFM3, AKT1, ALB, ALMS1,
ALOX12, ALOX15, ALOX15B, ALOX5, ALOXE3, ALPL, AMACR, ANAPC16, ANGPTL3, ANGPTL4, ANXA2, APBA2, APC, APEX1, APLNR, APOA1, APOA5, APOB, APOBEC3F, APOBEC3G, APOBEC3H, APOC3, APOD, APOE, APOM,
APP, AR, ARHGAP35, ARHGAP5, ARHGEF11, ARID3A, ARMS2, ARRB2, ASF1A, ASIC1, ASL, ATF4, ATF5, ATP8B1, ATRX, ATXN3, AXIN1, AZGP1, B2M, BAAT, BACE1, BACE2, BAX, BCAM, BCAT1,
BCAT2, BCL2, BCL2L1, BCL2L11, BCO1, BCR, BDNF, BECN1, BLM, BRCA1, BRCA2, BRD4, C1S, C3, C5AR1, CA1, CA2, CACNA1A, CAPN3, CASD1, CASP8, CASP9, CASR, CAT, CAV1,
CBLL1, CCL2, CCM2, CCN1, CCN2, CCNT1, CCR3, CCR5, CD14, CD1D, CD36, CD3G, CD44, CD46, CD81, CDC34, CDH1, CDK18, CDK4, CDKN1B, CDKN2A, CDX2, CEBPA, CEBPB, CFH,
CFTR, CGA, CGB3, CHD3, CHEK2, CHST14, CHSY3, CIITA, CLCN1, CLCN4, CLCN5, CLEC7A, CLIC1, CLN3, CLOCK, CLRN1, CMA1, CNOT10, CNOT11, CNR2, COL17A1, COL1A1, COL1A2, COMT, COQ9,
CP, CPO, CPSF6, CPT1A, CPT1B, CPT1C, CPT2, CRP, CRYAA, CTNNB1, CTNND1, CTSB, CTSC, CTSL, CTSZ, CUL1, CXCL14, CXCL16, CXCL8, CXCR1, CXCR2, CXCR4, CXXC1, CYBB, CYP2C8,
CYP2D6, CYP2U1, CYP4F3, CYP7A1, DAG1, DAPK1, DCPS, DEFB4A, DEK, DES, DGKB, DHX29, DICER1, DKK3, DMD, DNMT1, DOCK1, DPP4, DRD1, DRD2, DRD5, DSG1, DUSP16, E2F1, ECI2,
EDN1, EFNA1, EGFR, EGR1, EIF2AK4, EIF2B4, EIF4EBP1, EIF4G2, ELMO1, ELOVL1, ELOVL4, ELOVL6, EPHX2, ERAP1, ERBB3, ERBB4, ERBIN, ERVW-1, ESR1, ESR2, ETV6, EXOSC10, EYS, EZH2, F10,
F11, F3, F9, FABP1, FABP5, FABP6, FADS1, FADS2, FADS3, FAF1, FAF2, FAP, FAS, FASLG, FASN, FBN2, FBP1, FBXO32, FECH, FEN1, FFAR1, FFAR2, FFAR3, FFAR4, FGA,
FGF1, FGF21, FGF7, FGFR4, FN1, FOLH1, FOS, FOSL1, FOXC1, FOXO1, FTO, GALNT3, GAS7, GATA4, GC, GCDH, GCG, GCKR, GFER, GGCT, GH1, GHRL, GJA8, GM2AP1, GNAQ,
GNE, GP1BA, GPBAR1, GPC3, GPR132, GPR31, GPX1, GRIN2A, GRK5, GRM3, GTF2B, GTF2I, GYPA, GYS1, HACD1, HACL1, HADHA, HAO1, HAVCR2, HCAR2, HCAR3, HCRTR1, HCRTR2, HIF1A, HLA-A,
HLA-B, HLA-C, HLA-DPB1, HLA-DRA, HLA-DRB1, HMGB1, HMGN2, HMOX1, HNF4A, HNF4G, HNRNPK, HPBP, HPGD, HPSE, HPX, HRAS, HRH3, HSD17B1, HSD17B12, HSF2, HSP90AA1, HSPB1, HSPD1, HSPE1, HSPG2,
HTT, HUWE1, ICAM1, IDO1, IDUA, IFIH1, IFIT1, IFNG, IFNL3, IGF1, IGF2, IGFBP3, IGHD, IGHE, IKBKB, IL10, IL18, IL1B, IL1RN, IL2, IL33, IL6, ING3, INS, IPMK,
IQCB1, IREB2, IRF1, IRS2, ITGA1, ITGA2, ITGAL, ITGAM, ITGB1, ITGB2, ITGB3, ITK, JAK2, JUN, KAT5, KCNH2, KCNJ2, KCNMB4, KCNN4, KCTD11, KCTD5, KEAP1, KIF21A, KISS1, KLB,
KLF15, KLRF1, KPNB1, KRIT1, KYAT1, LAMTOR4, LAMTOR5, LARGE1, LARS1, LAT, LCAT, LCLAT1, LDLR, LDLRAP1, LEP, LHCGR, LHX3, LIPA, LIPC, LIPG, LIPH, LMNA, LMNB2, LPIN2, LPL,
LRP5, LRP6, LSM14A, LTA4H, MAP1LC3A, MAPK1, MAPK14, MAPK3, MAPK8, MAPT, MARCHF6, MAT1A, MC1R, MCCC1, MCCC2, MCHR1, MCHR2, MCOLN3, MCRS1, MDM2, MDS2, ME2, MECOM, MEF2A, MERTK,
MET, MGAT1, MGLL, MIA, MIR126, MIR21, MLST8, MLXIPL, MMP9, MOG, MPC1, MPG, MPO, MPZ, MSR1, MT-ATP6, MT-CYB, MT-ND3, MTA1, MTOR, MTTP, MUC1, MUC4, MUTYH, MYC,
MYD88, MYH9, MYOZ2, NACA, NAMPT, NAT8, NCAM1, NCF2, NCR1, NDUFS1, NENF, NEU3, NFE2L2, NFKB1, NHEJ1, NLGN4X, NOD2, NOS2, NOS3, NPC1L1, NPM1, NPY, NPY1R, NR0B1, NR0B2,
NR1H2, NR1H3, NR1H4, NR1I3, NRP1, NUP62, OAZ1, OBP2A, OPHN1, OPRM1, OXSR1, OXTR, P2RY12, PAK2, PAK4, PARD6A, PARP1, PCK1, PCSK7, PCSK9, PDHA1, PDK1, PDK4, PDLIM2, PDZK1,
PECAM1, PEPD, PEX19, PFKFB2, PHYH, PI16, PI4KA, PIK3C3, PIK3CA, PIN1, PKM, PLA2G2A, PLA2G4A, PLAA, PLAC1, PLAT, PLAUR, PLD1, PLG, PLIN2, PLIN3, PLOD3, PLTP, PMAIP1, PMEL,
PNPLA3, POLH, POLK, POLL, PON1, PPARA, PPARD, PPARG, PPARGC1A, PPARGC1B, PPP1CA, PPP1R2C, PPP2CA, PPP2R1A, PPP3CB, PPT1, PRDX3, PRKAA1, PRKAA2, PRKCA, PRKCE, PRKDC, PRNP, PROCR, PRPS1,
PRTN3, PSEN1, PSEN2, PSG1, PSKH1, PSMC3, PSMC4, PTEN, PTGER2, PTGER3, PTGFR, PTGS2, PTH1R, PTRH2, PURA, PUS1, PYY, QRFP, RAC1, RACK1, RAD23B, RAP1A, RB1, RBX1, RCBTB1,
RCHY1, RELA, RGS2, RHEB, RHOA, RHOU, RIGI, RND1, RND3, RNU1-4, ROBO3, ROCK1, RPA1, RPE65, RPGR, RPS3, RPTOR, RUMY1, RUNX2, RUVBL2, RXRA, RYR2, S100A1, S100A4, S100A7,
S100B, S100G, S1PR2, SACK1H, SAMHD1, SARM1, SARNP, SART1, SBNO1, SCARB1, SCARB2, SCD, SCN1A, SCN4A, SCN5A, SCN9A, SCNN1B, SCNN1G, SCT, SDC1, SEC14L3, SEC24C, SECISBP2, SELENOT, SELL,
SEMG1, SERPINA7, SERPIND1, SERPINE1, SFTPA1, SFTPD, SGMS1, SGMS2, SGTA, SIN3B, SIRT6, SLC10A1, SLC10A2, SLC18A1, SLC19A1, SLC1A5, SLC22A1, SLC22A4, SLC22A5, SLC22A7, SLC25A13, SLC25A20, SLC25A29, SLC26A3, SLC27A1,
SLC27A2, SLC27A4, SLC2A1, SLC2A2, SLC2A9, SLC36A1, SLC48A1, SLC4A1, SLC4A4, SLC51A, SLC51B, SLC5A1, SLC5A5, SLC5A8, SLC6A19, SLC7A10, SLC7A5, SLC9A1, SLC9A3, SLCO1B1, SLCO1B3, SMARCA5, SMYD3, SNAI1, SNCA,
SNRPA, SNX33, SNX9, SOD1, SOD2, SP1, SPHK1, SQLE, SQSTM1, SREBF1, SREBF2, SRP68, SRP72, SRRM1, ST8SIA4, ST8SIA6, STAB2, STAT1, STAT2, STAT3, STAT5A, STAU1, STOM, SULT2A1, SUOX,
SUV39H1, SYK, SYNE2, SYT10, TACR2, TARDBP, TAS2R4, TBXA2R, TCF7L2, TDP1, TECR, TERT, TESC, TGFA, TGM2, TGS1, THBS1, THRB, TIMP3, TJP1, TK1, TLN1, TLR2, TLR4, TLR7,
TLR8, TLR9, TMX2, TNF, TNFRSF1A, TNNI1, TNRC6A, TOP1, TOR1AIP1, TOR2A, TP53, TPMT, TPO, TPP1, TRIM63, TRPA1, TRPC1, TRPC5, TRPM3, TRPV6, TSHR, TTK, UBN1, UBQLN4, UCP1,
UCP2, UCP3, UGT1A1, UGT1A10, UGT1A6, UGT2A3, USP25, USP8, UTP20, UTS2, VCAM1, VCAN, VDR, VIM, VTN, WAPL, YWHAZ, ZMYND11, ZNF148
